Organism: Homo sapiens
Source: ChEA3 tissue library, endocrine glands
Content: genes co-expressed with the factor in samples of this tissue

Co-expressed genes (299):
PPP4R3C, VENTXP3, CSAG2, IL24, PANX3, NXF2B, PMPCAP1, FTH1P15, LA16C-60H5.7, SLC4A7, ADAM20P3, NFYAP1, CNOT6LP1, E2F7, INHBA, CTAG2, NF1P2, CNBD1, NAA11, FGF7P1, OSBPL8, MKX, GTF2IP8, RTTN, GABRR1,
ADAMTS6, SPATA31C2, MAGEB2, PATE1, PATE3, GRPR, CD274, ANKRD20A7P, OR8C1P, RGS21, USP24P1, RNF175, ARB2BP, RP11-1E11.2, IGHV1OR15-6, RP11-756P10.7, RP11-32B5.2, RP11-156P1.2, BAGE2, UGT1A9, EDIL3, OR51I1, CTD-2010I16.1, ACTBL2, SNX18P4,
OR8B8, MAPK6P3, KRT79, POLR3D, COL12A1, RP11-456J20.1, OR51B4, DOK5, UBA6, SH3TC2, UGT1A10, AC005336.4, GOT2P1, MYOCD, TMED7-TICAM2, OR8F1P, TFPI2, GTF2IP3, RP11-25J3.2, RASSF8, SPANXA1, SPANXA2, NF1P6, TPBG, DSPP,
CYP4F11, TRPC4, SLC6A15, PADI1, F3, AJAP1, MAP1B, AL022344.2, CDH13, ITCH, PHF2P2, RP11-142L1.3, OR2J2, SIX4, RP11-566K19.8, MID1, NOC2L, RP11-529H22.1, FEM1C, CXCL8, OR2H4P, RP11-345K9.3, SNX18P5, GMNC, UGT1A3,
RAB3B, NXF2, CH17-260O16.1, CCT5P1, LVRN, AL109923.1, CDCP1, COX6A1P2, ANO3, GPRIN1, PAQR3, RPS3AP24, ODAD2, HIF1A, AC009133.23, MAGEA3, OR8A1, NETO1, ELL2, HAO1, AC104389.31, ANKRD33, RP1-290F12.3, OR51A10P, OR4K7P,
OR8X1P, OR51B2, APCDD1L, MAPK6, OR51B3P, PSG6, FOXD1, C9orf153, RP11-460B17.1, LHFPL2, HTR2C, PRKG2, ANKRD20A8P, RP11-212D19.5, NCOA3, SYNJ2, XAGE1A, TMEM132A, GABRQ, RP11-551G24.2, SEC24A, EIF3FP1, BMS1P22, CR848007.5, RP11-496I2.5,
FAR2P1, MEX3B, TCP11X1, UGT1A2P, RP11-350E12.6, HMGA1, OR8B4, RP11-195B21.3, RP11-566K19.11, DGKH, MME, ATP2B1, OR10D3, RPL41P2, OR51K1P, EMC1, OR8D1, CNTNAP1, RXFP2, RPS20P15, COLEC10, RUNX2, DNAJB3P, XAGE1B, HMGA1P1,
CTSLP8, RPL18AP3, TFAP2E, PTAR1, AP000304.12, IL13RA2, SPANXC, MICAL2, SNX18P10, HNRNPA1P68, OR51B5, UGT1A5, MMP13, GNA13, SNX18P9, OR8B3, WFDC13, MAD2L2, AC134915.1, SPANXD, RP11-344E13.1, CBL, FLYWCH1P1, OR51Q1, NCKAP5,
CXADRP3, CLIC4, UGT1A8, SPOCK1, OR51J1, CPA4, GBE1, ADGRL4, CENPIP1, AL589743.1, IL1A, RCC1, HTN3, GFPT2, PTBP3, KLF7, UHRF2, UNC5D, ARSJ, ARSI, FGF2, CLDND1, PHLDA1, IL1B, RP1-21O18.3,
RP11-601H16.1, ZNF805, PPP1R18, NPAT, TRIM37, TP53TG5, SPANXB1, ZNF670, PTGFR, HNRNPA1P29, ZNF281, OR8G7P, ANKRD30BP1, TOR1B, RLIM, CCDC144NL, SS18L1, AC002075.3, TTI1, POTEM, ULBP2, GNL2, SPOCD1, AC008522.1, PURB,
TWF1, AC016831.6, SLFNL1, PSG7, RP11-1E11.1, UGT1A13P, GOLT1B, RND3, ENTPD7, PAICSP1, ZSWIM6, RP11-275A14.1, DRD3, NOTCH2, ZNF473, GLI3, TMPRSS15, RP11-170N16.2, WDR36, NBEAP1, CSN1S1, PDCD1LG2, AC126365.1, POTEI, SPTY2D1,
ZNF697, TOX2, GLIPR1, DUXAP9, TRIO, MORC4, ANGPTL2, DNHD1, ANKRD20A1, MAGEC3, MTCO1P7, NUFIP2, AC093616.4, SLC16A7, CD70, NAP1L4P1, CTD-2533G20.1, RP11-35D5.4, PTPRR, ADM, MAGEA11, ZNF101P2, CHD1, SLITRK1

Transcription factor: HOXB9 (homeobox B9)
